WP544 Circadian Exercise
Mus musculus, miEAA, miRWalk Pathways mature

microRNAs (25):
mmu-let-7b-5p mmu-miR-122-5p mmu-miR-124-3p mmu-miR-142a-3p mmu-miR-149-5p mmu-miR-155-5p mmu-miR-15a-5p mmu-miR-17-5p mmu-miR-181a-5p mmu-miR-190a-5p mmu-miR-19b-3p mmu-miR-26a-5p mmu-miR-297a-5p mmu-miR-301b-3p mmu-miR-30e-5p mmu-miR-324-3p mmu-miR-340-5p mmu-miR-34b-5p mmu-miR-362-5p mmu-miR-425-5p mmu-miR-494-3p mmu-miR-541-5p mmu-miR-758-3p mmu-miR-7b-5p mmu-miR-9-5p
